Gene set: MP:0011965 decreased total retina thickness
Species: Mus musculus
Database: Enrichr library MGI Mammalian Phenotype 2017
Set type: genes associated with a phenotype

Genes (24):
Atp5mc2, Ap4e1, Rnf144b, Mapt, Ankrd27, Lpcat1, Slc7a14, Wsb2, Dbn1, Atoh7, Dusp11, Bbs10, Mertk, Marcksl1, Prph2, Ndufa8, Laptm4a, Parp1, Unc119, Rnf10, Lrp5, Pde6b, Vsx2, Ccnd1
